TBX5 (T-box transcription factor 5)
Homo sapiens, ChIP-Atlas target genes

Method: ChIP-seq peaks within 5 kb of the transcription start site, averaged over public experiments; at most 1,000 genes are listed

Genes ranked by mean peak score (1000):
SSTR4 MRPL38 RYR2 RUNX1T1 CFAP20 LDB3 TBCE MSS51 KIFAP3 CAPN2 SULF1 BCAS1 TXN SH3PXD2B GYPC ADCY6 GATAD2B MFNG PPP1R12B OVCH2 TRH HSPB7 CLCNKA OR2G3 TMIGD3
ADAM11 PPP1R3E PALD1 KLHL3 MICAL2 ZNF341 ALPK2 DUSP5 AKAP9 LAMA4 CDK9 SH3BGR LCA5L SESN2 SIRT2 NFKBIB EPHB2 PPM1L TSKS AP2A1 LMF1 ZNF254 CDS1 BIN1 HNRNPLL
USP28 GAB3 FIBP CCDC85B AQP6 KDM2A CLIC5 NR2E3 TBCEL-TECTA TBCEL ADGRG1 HIBCH VTCN1 PARP15 RHPN1 ATXN7 MALL H4C1 H3C1 H1-1 SACS ITM2C ZC3H11A ZBED6 DSCAML1
NOS3 SERPINB1 CHST13 FAM3A PXN MB PLK2 DNAH9 PYGB MGAT4C FILIP1 MOB2 LRIG1 TNNT2 SPINT1 ADRB3 TMEM126B DLG2 PTTG1IP JAML CLDN9 PDE1C FAM149A SFRP5 SMAD3
REEP1 MYZAP GCOM1 RHOD CPT2 TRIOBP MEIS2 SUSD2 ELAPOR2 GIMAP6 DUSP2 ZNF747 F5 ETFDH C4orf46 TELO2 MAST4 TMEM71 MAP4 PFKM SORBS1 ZFP91 LPXN IL23R PREPL
CAMKMT EMP2 SIGLEC15 OCLN MORC3 SPEG HEATR1 HHAT RPS29 LRR1 NDFIP2 SLC6A4 MC4R PPP1R1A NFAT5 ZFYVE28 CFAP99 AMPD3 TREML4 AQP1 E2F1 ID1 PCDHAC2 FAM219B ODAM
CEP164 S100A9 IL18BP LOC100505502 ZBTB43 WDFY1 PRMT2IP MKLN1 ZNF610 PF4V1 ZCCHC8 STAT3 MEF2D ARHGEF3 ABCA8 TTLL1 SMYD2 FNDC9 CRIP2 PTP4A3 B4GALNT3 TOP2B EEF1A1 KMT5C ZFP36L2
GBP3 TACC2 PSME1 FITM1 LRBA CACNB2 MARCHF6 OSBPL6 SPC24 SCAMP2 SLC8A1 TAS2R46 IARS2 ZNF44 APOBEC2 KCTD17 RBM38 TCAF1 TBC1D14 RARA ATG9B EPHA5 RBM20 SYNJ1 DESI2
KRT32 MITF SPATA1 GNG5 TMEM40 GPSM1 WWOX TMEM79 SMG5 VWA2 MTCL2 TPCN2 ABHD17A PIGU IL17RD C3orf52 PEA15 NPAS4 RP1L1 KAT2B NRP1 MARVELD3 IFRD2 KAT6A CLASP2
PTAR1 CCDC141 POF1B PARP16 SERTAD4 ZHX1-C8orf76 ZHX1 B4GALT1 ADAMTS8 TTC7A REG4 MCFD2 SEL1L2 MACROD2 IGF2R METTL24 KRT8 RNF207 KIF14 TIAM1 SMARCC1 ANKRD6 UNC45B SLC25A28 LOC101059915
SLC25A16 PCID2 CUL4A ADAP1 BCAR3 SLC30A3 DNAJC5G NDRG4 RAPGEF4 MTRNR2L1 NAPSA PPP1R11 PLEKHA1 DIAPH3 EFNB3 NTN1 ARRDC1 APELA ACTN2 KIAA0319 SEMA3A TNC PUSL1 ACAP3 XPOT
XIRP1 MGP AQP8 TMEM230 ARHGAP27 SEPTIN9 WBP4 ELF1 SCGB3A2 BTNL10P KDM6B TMEM184A CELF2 TMEM252 POPDC2 CRPPA HMOX2 EXOSC3 C4orf51 HSPB3 NPPA WSCD2 PEMT PLAC1 GCNT2
LOXL1 TMEM9 PRIMA1 ABCA12 IL17RB CHDH PRSS41 BRAF ITPK1 EIF1B VANGL2 PIAS4 PIGS ALDOC XXYLT1 SOX5 POLD1 NR1H2 CREBL2 TMEM86B EHD3 CAPN14 SYT9 PHTF2 UBALD1
GART ABR PDLIM1 PIK3IP1 MYBPHL TRIM55 TCF7L2 ZC3H6 RFTN2 TMEM138 CYB561A3 SLC2A2 CYRIB MMP13 ZNF385B AARS2 KDELR2 EXOG WHAMM FSD2 TMEM87B SELENON MYOZ1 SCYL2 DEPDC4
TRIM5 ACIN1 RBM23 SCAF11 MAMLD1 NAB1 NVL TMED5 NMRAL1 CCDC18 LEF1 TENT5A MYH7 CRY2 TMEM60 ADGRL3 ATP9B RASA3 PPP1R35 TMEM269 LHFPL6 CAPN15 BAG6 APOM FAM25A
PRNP GABPA ATP5PF PDZRN3 TSPAN18 TRAF1 KCNJ3 DHRS9 CIPC UBR3 METTL5 SORT1 RNF111 NFYB SRP72 ALLC HS3ST5 TM4SF4 FAM241A KRTAP13-1 CITED4 SLC1A7 PLOD2 LYZL4 SLC35D1
TSC22D1 ZDHHC8 C6orf89 SH3BP5L SSBP2 CTNNA1 PDIA4 ZNF449 PABPC4 UQCR11 TARS1 ARHGEF12 TSNAXIP1 RANBP10 PPP1R3C TXNL4B DHX38 PAN3 SMAP2 NMRK2 ABCB11 CLDND1 TOMM6 PRICKLE4 FRS3
UTP20 PRF1 LPCAT4 PAK6 UBXN4 PLCH2 C17orf58 CREM MTUS1 SPPL2A PIGR NFRKB MTRNR2L8 SLC16A7 IRF8 EPC1 AFG3L2 BCO2 AVIL DDX10 NOSTRIN EXOSC4 FBXL19 ALDOA LAPTM4B
SAMD4A GBA1 DPY19L4 VPS37B ZBTB4 SLC35G6 POLR2A C1orf198 ANKRD60 SCHIP1 WIF1 TRDN PRR4 RNASE1 C1QTNF4 RSPO4 HOXD1 PNMA8A TRAF3IP3 TUBA3D LEMD2 CALM2 TXLNB RGS19 RAI14
OPRL1 LKAAEAR1 CSK ZNF134 CYTH2 IFT88 ZNF526 MED15 DEDD2 RAB39A ZSCAN22 TBC1D25 SPATC1L MTMR3 IL9 SCAF1 RRAS HNRNPU CEP55 ZNF566 SMTNL2 RNF152 ZC3H4 SPECC1 POFUT1
PLAGL2 MAP1LC3A FABP6 SAA2-SAA4 SAA2 RABIF KLF12 PARVB PPP1R14D MRPL54 APBA3 SUN2 ABLIM1 SLC5A11 CRIM1 FAF1 KRTAP20-3 KRTAP20-2 DUSP3 CFAP97D1 FGF3 NSD1 DOK7 ARID3B PDE4C
ARK2C GSE1 OR5M9 OR5M3 NEBL HNRNPA0 C1orf105 ATP6V0E2 SLC16A3 CD36 CCN2 TBX3 H4C16 H2AJ ATP10D ZNF157 DBP P2RY6 HCFC2 GLT8D2 BACH2 SERP2 UBE2O SLC4A3 AANAT
SYP ALDOB ARHGAP28 UCHL5 S100A16 RO60 FTCD-AS1 FTCD PHETA2 NAGA GNB4 MRM1 LRRC14B FITM2 TMEM231 SUN1 MATR3 PLA2G4B PHLDB2 KIAA0232 UCKL1 KLHL30 CUEDC2 FBXW12 IFRD1
SEMA6A GABRA1 DRICH1 C14orf180 GRIK4 DPEP3 ZNHIT3 KMT5B PKN3 TENM3 RASSF8 HDAC9 FOXP1 PCGF2 ATP6V0D1 AGRP DMWD SLC38A5 FTSJ1 ELMO1 HIGD1B SLC30A5 CDH17 TIE1 TPM1
LOC283710 PAPPA SRSF5 RNF215 JMJD1C JPT2 SPEGNB PHF10 NFKBIZ IKBKE PPCDC NEMP1 SARAF BANP RRAD CIAO2B CES2 TMEM223 TMEM204 TMEM179B SETD1B MXRA7 ELOVL5 CABLES1 RAB11FIP1
FEM1A UBE3C CNOT2 SPPL3 KIF13A DNAJC21 LRRC20 FOXQ1 SOX4 TCP11L1 TMEM154 MIR1-1HG UBE2G1 LATS2 HSPA8 TRPV1 NOX5 MYPN TAS2R43 MEX3C ASIC4 ZCCHC17 SNRNP40 SLC22A4 SELENOK
RARB LMAN1L VGLL4 NOG PCF11 CHPT1 TOR1AIP2 TOR1AIP1 PLK1 RAD51AP2 UPK1B HS1BP3 SHISA5 CALCOCO2 UNC13A PATJ KANSL2 DDX5 RIPOR2 RIN2 BZW2 RGS8 PCBP1 NAA38 CHD3
ZNF12 FAM163B RAB7A TAOK3 RARG MRPL12 LIMK2 OR14K1 M6PR KLRG1 BMP10 SLC29A1 MYMX ZRANB1 IGF2BP2 CA2 MTRFR DMC1 FER CNEP1R1 RAB8A DUSP16 PPP1R15A PLEKHA4 TAP1
PSMB9 PDLIM4 PNRC1 HINT3 ASB2 ATP1B3 PSD3 LRRC8D TSPAN2 SLC39A1 HEG1 CRTC2 PAXBP1 SFPQ ALG1L2 CAPN7 USP15 SARS2 PEAK1 MRPS12 HMG20A PTPRN2 MYL3 CAMK2B ASXL1
ANKRD1 MBD6 DDIT3 GTPBP8 ERGIC1 SOCS6 KCNH2 MICOS13 RRAGD CREBBP C11orf65 FRG2C UNK TAS2R30 XRCC2 RPAIN NUP88 LSM5 COLQ AVL9 GNAI2 FCHO2 THOC7 DRC12 KIAA0513
PPP3CB ATF3 WNT10A ULK4 LRRC10 VAMP4 STK11 PPARGC1A DGKZ PPP1R3B RWDD1 PPP4R3A ARHGAP31 SRF SPAST MYLK3 GRB10 CYP3A43 CFAP221 SRSF6 ACTA2 SAP30 RAB17 DDX17 UBAP2L
LTAP1 CCND1 SLC36A4 CFAP69 ADK RRP7A CALHM4 TRIM2 NEXN MESP1 ZNF385A KLHL31 STX10 IER2 WASF3 DYNLT4 PLK3 NRP2 ACTB IPO8 CRISPLD1 STAU1 SIRT6 CALCOCO1 ANKRD24
SELENOO MGST3 MOV10L1 MFSD6L PSMD12 HSDL2 GABRR3 SLMAP KLF7 HTR4 REG3A USP2 RAMAC MBD3 MAB21L3 GSPT1 RNF144A MLF1 OMA1 GMFB DAB1 ACBD5 KRT15 NADK IGF2BP1
OXR1 WNK1 ZSCAN32 ZNF174 KLHL21 FAM234B SQSTM1 BRD2 FASTKD4 SULT4A1 HARBI1 ATG13 TMEM214 SGK3 MDGA2 CCDC13 C15orf61 UVSSA IER3 FLOT1 ECI2 BCL2L1 ZCWPW2 TMTC1 SPX
SLC35B4 NGRN MATN1 FCRLB AZI2 RCAN2 GPBAR1 TSPAN13 RTN4IP1 QRSL1 PHF12 PPP4R2 PPP1R12C DYRK1A BOD1 LY6L HBP1 FUBP3 CHIA LRIG3 TSPAN5 TNK2 SFRP1 IP6K2 C6orf62
AMOTL2 TRPM4 HRC TNNI1 NDUFA2 LCA5 IK GTF2H4 DENND5A ASCC2 WDR74 DARS2 CENPL ZNF439 TGFBR1 PPP2CA SEMA3D IRF2BPL TUBE1 MATN2 FAM229B PTMA ST3GAL2 NINJ1 IPMK
DHX15 CISD1 NLE1 LPP FBXO46 TMEM242 RNF144B MYL4 SH3PXD2A IKZF3 HROB ZNF296 GEMIN7 GADD45A EIF3B DDIT4 CHRNA3 TASOR SPATS2L PRXL2B ODF2L HSPH1 ATXN2L ZFAND5 RAB21
PANK4 MMP1 HES5 DDX49 COPE WDR4 TOM1 TMCC2 ZSCAN18 UGP2 RILPL1 PTP4A1 OXER1 NUDT1 MRM2 ITPKC HEXIM2 COQ8B CEP192 KDM3A OCIAD1 FGF14 CLK1 C1orf159 GABRB3
AZIN1 UBE2R2 SEC63 PHF5A CHGA ACO2 MECOM COL23A1 TMEM115 PDE4B SRP54 GPHN PIP5K1A GFRA3 CLDN18 ZNF367 CCDC175 ZHX2 H2BC15 H2AC15 WDR87 TMEM107 SIPA1L3 NCCRP1 ACTL8
ORMDL3 MMACHC MFSD8 F2R CCDC163 ABHD18 TRAF6 RAG1 MCC ERCC5 EDA ATOH1 DUX4 PLXNA2 MAP1LC3B FUBP1 FBXO31 DNAJC25-GNG10 DNAJC25 DNAJB4 PPP4R3B CARTPT TMEM258 MUC22 FEN1
